Organism: Bos taurus
Source: Gene Ontology annotations
Aspect: biological process
Evidence codes: IBA biological aspect of ancestor; IEA electronic annotation; ISS sequence or structural similarity

Genes annotated directly (4):
- AZIN2 (antizyme inhibitor 2): involved in, IBA
- F1MXF0: involved in, IBA
- MAD2L2 (mitotic arrest deficient 2 like 2): involved in, IEA; ISS
- RGP1 (RGP1 homolog, RAB6A GEF complex partner 1): involved in, ISS

Genes annotated directly: involved in, IEA (14):
- NELL1 (neural EGFL like 1)
- HMGCR (3-hydroxy-3-methylglutaryl-CoA reductase)
- EGFR (epidermal growth factor receptor)
- RILP (Rab interacting lysosomal protein)
- CDK5RAP3 (CDK5 regulatory subunit associated protein 3)
- SNX12 (sorting nexin 12)
- PARK7 (Parkinsonism associated deglycase)
- SF3B3 (splicing factor 3b subunit 3)
- UFSP2 (UFM1 specific peptidase 2)
- ADGRB1 (adhesion G protein-coupled receptor B1)
- NQO1 (NAD(P)H quinone dehydrogenase 1)
- IRAK3 (interleukin 1 receptor associated kinase 3)
- PRKCG (protein kinase C gamma)
- SIRT2 (sirtuin 2)

Further genes annotated to more specific terms (53):
- OPHN1 (oligophrenin 1)
- USP14 (ubiquitin specific peptidase 14)
- LAPTM4B (lysosomal protein transmembrane 4 beta)
- TRIM39 (tripartite motif containing 39)
- HIPK2 (homeodomain interacting protein kinase 2)
- CAMLG (calcium modulating ligand)
- HSP90AB1 (heat shock protein 90 alpha family class B member 1)
- TIMP1 (TIMP metallopeptidase inhibitor 1)
- PML (PML nuclear body scaffold)
- NOP53 (NOP53 ribosome biogenesis factor)
- SVIP (small VCP interacting protein)
- LOC112442231 (metalloproteinase inhibitor 1-like)
- DDRGK1 (DDRGK domain containing 1)
- UBXN2A (UBX domain protein 2A)
- GABARAPL2 (GABA type A receptor associated protein like 2)
- ALAD (aminolevulinate dehydratase)
- KAT2B (lysine acetyltransferase 2B)
- BAG5 (BAG cochaperone 5)
- TAF9 (TATA-box binding protein associated factor 9)
- USP38 (ubiquitin specific peptidase 38)
- DMWD (DM1 locus, WD repeat containing)
- CBX4 (chromobox 4)
- TIMP3 (TIMP metallopeptidase inhibitor 3)
- IL10 (interleukin 10)
- PRMT6 (protein arginine methyltransferase 6)
- CSNK2A2 (casein kinase 2 alpha 2)
- FHIT (fragile histidine triad diadenosine triphosphatase)
- TIMP4 (TIMP metallopeptidase inhibitor 4)
- STYX (serine/threonine/tyrosine interacting protein)
- SGTA (small glutamine rich tetratricopeptide repeat co-chaperone alpha)
- USP5 (ubiquitin specific peptidase 5)
- MAP1A (microtubule associated protein 1A)
- SNRNP70 (small nuclear ribonucleoprotein U1 subunit 70)
- A0A3Q1LVG5
- UBXN1 (UBX domain protein 1)
- RPL11 (ribosomal protein L11)
- PSMF1 (proteasome inhibitor subunit 1)
- WAC (WW domain containing adaptor with coiled-coil)
- N4BP1 (NEDD4 binding protein 1)
- RPL23 (ribosomal protein L23)
- TTC36 (tetratricopeptide repeat domain 36)
- UCHL5 (ubiquitin C-terminal hydrolase L5)
- CTSA (cathepsin A)
- TIMP2 (TIMP metallopeptidase inhibitor 2)
- SNCA (synuclein alpha)
- MARCHF7 (membrane associated ring-CH-type finger 7)
- USP25 (ubiquitin specific peptidase 25)
- OGT (O-linked N-acetylglucosamine (GlcNAc) transferase)
- CSNK2B (casein kinase 2 beta)
- BAG6 (BAG cochaperone 6)
- GIPC1 (GIPC PDZ domain containing family member 1)
- RYBP (RING1 and YY1 binding protein)
- KAT2A (lysine acetyltransferase 2A)

GO term: negative regulation of protein catabolic process
Any process that stops, prevents or reduces the frequency, rate or extent of protein catabolic process.
Identifier: GO:0042177
Synonyms: down regulation of cellular protein breakdown; down regulation of cellular protein catabolic process; down regulation of cellular protein catabolism; down regulation of cellular protein degradation; down regulation of protein catabolic process; down-regulation of cellular protein breakdown
Parent terms: is a negative regulation of catabolic process; is a regulation of protein catabolic process; is a negative regulation of protein metabolic process
Regulates: negatively regulates protein catabolic process
Child terms with annotated genes: negative regulation of membrane protein ectodomain proteolysis (6); negative regulation of proteasomal protein catabolic process (38); negative regulation of protein catabolic process in the vacuole (1); negative regulation of chaperone-mediated autophagy (3); negative regulation of ubiquitin-dependent protein catabolic process (33)
